Organism: Schizosaccharomyces pombe
Source: Gene Ontology annotations
Aspect: molecular function
Evidence codes: IEA electronic annotation

Genes annotated directly: enables, IEA (9):
alg13, alg6, alg8, chs1, chs2, mok11, mok14, pvg3, tps1

Further genes annotated to more specific terms (63):
tps3, gpi1, anp1, bgs2, bgs4, SPOM_SPAC22F8.05, gmh5, omh6, gpi14, smp3, gma12, omh2, alg10, otg3, dpm1, ags1, pvg2, gpi2, ogm2, mug84, aah1, gpt1, ost3, alg2, imt3,
imt1, gmh4, gpi18, alg5, SPOM_SPBP23A10.11C, gmh6, och1, gpi15, alg3, gmh3, mok12, alg9, mok13, aur1, gpi3, omh4, aah3, aah2, bgs3, omh3, stt3, otg2, ogm1, SPOM_SPAC227.19C, alg14,
alg11, gmh2, alg1, gpi10, ogm4, imt2, omh1, bgs1, otg1, gmh1, alg12, omh5, mnn9

GO term: hexosyltransferase activity
Catalysis of the transfer of a hexosyl group from one compound (donor) to another (acceptor).
Identifier: GO:0016758
Synonyms: transferase activity, transferring hexosyl groups
Parent terms: is a glycosyltransferase activity
Child terms with annotated genes: mannosyltransferase activity (28); 4-alpha-glucanotransferase activity (3); oligosaccharyl transferase activity (2); acetylglucosaminyltransferase activity (9); galactosyltransferase activity (10); inositol phosphoceramide synthase activity (1); glucosyltransferase activity (14); alpha-1,3-glucan synthase activity (5)
